Set: erbb2
Species: Homo sapiens
Database: Harmonizome dataset GeneRIF Biological Term Annotations
Description: erb-b2 receptor tyrosine kinase 2. This gene encodes a member of the epidermal growth factor (EGF) receptor family of receptor tyrosine kinases. This protein has no ligand binding domain of its own and therefore cannot bind growth factors. However, it does bind tightly to other ligand-bound EGF receptor family members to form a heterodimer, stabilizing ligand binding and enhancing kinase-mediated activation of downstream signalling pathways, such as those involving mitogen-activated protein kinase and phosphatidylinositol-3 kinase. Allelic variations at amino acid positions 654 and 655 of isoform a (positions 624 and 625 of isoform b) have been reported, with the most common allele, Ile654/Ile655, shown here. Amplification and/or overexpression of this gene has been reported in numerous cancers, including breast and ovarian tumors. Alternative splicing results in several additional transcript variants, some encoding different isoforms and others that have not been fully characterized. [provided by RefSeq, Jul 2008] (NCBI Entrez Gene Database, 2064)
Set type: biological term
Association: gene-biological term associations from literature-supported statements describing functions of genes
Measurement: association by literature curation

Genes (171):
ABCB1, ACHE, ACP3, AKT1, AKT2, AKT3, AR, BCAR1, BCAR4, BCL2, BRCA1, CADM1, CAV1, CCL23, CCND1, CD151, CD2AP, CDC37, CDH1, CDH3, CDKN1B, CDKN2A, CFL1, CTNNB1, CUL5,
DNAJA3, DOCK7, EFNB1, EGF, EGFR, EIF2S1, ELAVL1, ELF3, EPHA2, ERBB2, ERBB3, ERBB4, ERBIN, ERRFI1, ESR1, ESRRA, ETV4, F2R, F2RL3, FCGR3A, FGF1, FLOT1, FLOT2, FOXA1, FOXM1,
FRS3, GAB1, GATA4, GDF15, GLS, GRB7, HDAC6, HGF, HSF1, HSP90AA1, HSP90B1, HTT, IGF1R, IGKV2-26, IL2, ILK, ING5, INHA, ITGA6, ITGB4, KCNH1, KDM1A, KRAS, LCN2, LDHA,
LEPR, LHCGR, LINGO1, LNX1, LRIG1, LRIG3, MACF1, MAPK1, MAPK14, MAPK3, MATK, MET, MFGE8, MIEN1, MIF, MIR125B1, MIR125B2, MIR331, MIR451A, MIR548D1, MIR548D2, MIR559, MIRLET7B, MMP13, MT-CO2,
MUC1, MUC4, MYC, NFE2L2, NFKB1, NOTCH1, NRG1, NUPR1, PA2G4, PAK1, PARP1, PBOV1, PDHA1, PDK4, PEPD, PGAP3, PGR, PIK3CA, PIK3CG, PIN1, PLAU, PLCG1, PLXNB1, PREX1, PRKCA,
PRKCD, PRLR, PSMD10, PTEN, PTGS2, PTK2, PTK2B, PTK6, PTPN13, PTPN9, PTPRA, PTPRO, RAC1, RAF1, RELA, RET, RHOB, RNF11, RPS6KB1, S100A4, SEMA4D, SH3KBP1, SHC1, SMAD4, SPDEF,
SRC, ST14, STK11, STUB1, TACC1, TFAP2A, TFAP2C, TFF3, TNF, TNFRSF12A, TOB2, TOP2A, TP53, UCP2, VEGFA, WWOX, WWP1, XRCC5, XRCC6, YWHAZ, YY1
